NADH pyrophosphatase activity
Schizosaccharomyces pombe, Gene Ontology annotations

Catalysis of the reaction: NADH + H2O = AMP + NMNH + 2 H+.

Identifier: GO:0035529
Synonyms: NADH diphosphatase activity; NADH pyrophosphohydrolase activity
Parent terms: is a dinucleotide phosphatase activity
Aspect: molecular function
Evidence codes: IBA biological aspect of ancestor; IEA electronic annotation; ISS sequence or structural similarity

Genes annotated directly (1):
- SPOM_SPBC1778.03C (NADH pyrophosphatase): enables, ISS; IBA; IEA
